SB-317651
Homo sapiens, Probes & Drugs

Targets (7):
- RIOK2 (RIO kinase 2): inhibitor; biochemical pActivity 5.82
- MAP2K1 (mitogen-activated protein kinase kinase 1): inhibitor; biochemical pActivity 5.73
- GSK3A (glycogen synthase kinase 3 alpha): biochemical pActivity 6.35
- PIK3C3 (phosphatidylinositol 3-kinase catalytic subunit type 3): inhibitor; biochemical pActivity 5.8
- GSK3B (glycogen synthase kinase 3 beta): biochemical pActivity 6.35
- PIK3C2A (phosphatidylinositol-4-phosphate 3-kinase catalytic subunit type 2 alpha): inhibitor; biochemical pActivity 5.61
- PIM2 (Pim-2 proto-oncogene, serine/threonine kinase): inhibitor; biochemical pActivity 5.88
